# Chemosensitivity Of Tumor Cells

Organism: Homo sapiens
Source: miEAA, TAM Function precursor

microRNAs (8):
hsa-mir-107 hsa-mir-145 hsa-mir-16-2 hsa-mir-16-1 hsa-mir-27a hsa-mir-21 hsa-mir-3127 hsa-mir-140
